Organism: Homo sapiens
Source: Human Phenotype Ontology gene annotations

Genes with this phenotype in their diseases (1):
- AMACR (alpha-methylacyl-CoA racemase): alpha-methylacyl-CoA racemase deficiency (OMIM:614307)

Phenotype: Increased phytanic acid:pristanic acid ratio
An elevation above the normal ratio of blood phytanic acid concentration to pristanic acid concentration.
Identifier: HP:0034449
Synonyms: Phytanic acid to pristanic acid ratio high
Parent terms: is a Abnormal phytanic acid:pristanic acid ratio
